Organism: Sus scrofa
Source: Gene Ontology annotations
Aspect: biological process
Evidence codes: IBA biological aspect of ancestor; IEA electronic annotation

Genes annotated directly (5):
- REV1 (REV1 DNA directed polymerase): involved in, IEA; IBA
- POLE2 (DNA polymerase epsilon 2, accessory subunit): involved in, IBA
- POLK (DNA polymerase kappa): involved in, IBA; IEA
- REV3L (REV3 like, DNA directed polymerase zeta catalytic subunit): involved in, IBA; IEA
- POLH (DNA polymerase eta): involved in, IBA; IEA

Genes annotated directly: involved in, IEA (4):
- MAD2L2 (mitotic arrest deficient 2 like 2)
- POLD2 (DNA polymerase delta 2, accessory subunit)
- POLQ (DNA polymerase theta)
- PRIMPOL (primase and DNA directed polymerase)

GO term: error-prone translesion synthesis
The conversion of DNA-damage induced single-stranded gaps into large molecular weight DNA after replication by using a specialized DNA polymerase or replication complex to insert a defined nucleotide across the lesion. This process does not remove the replication-blocking lesions and causes an increase in the endogenous mutation level. For example, in E. coli, a low fidelity DNA polymerase, pol V, copies lesions that block replication fork progress. This produces mutations specifically targeted to DNA template damage sites, but it can also produce mutations at undamaged sites.
Identifier: GO:0042276
Synonyms: mutagenic PRR
Parent terms: is a translesion synthesis
